Organism: Arabidopsis thaliana
Source: Plant Cistrome DAP-seq (O'Malley et al. 2016) (part 2 of 2)
Assay: DAP-seq on native, methylated leaf genomic DNA
Peaks: 14595
Target rule: peak summit from 1,000 bp upstream to 200 bp downstream of the gene start

Genes with a peak near their start, continued:
AT3G42060, AT1G32760, AT4G31110, ATG3, AMSH2, AT1G56130, AT3G49840, ERF2, AT3G62820, AT1G62190, AT3G20720, APD3, CPT, AT4G37480, SHOT1, KEA2, AT3G24614, AT2G41400, AT2G04865, AT2G03490, AT5G11700, AT5G24070, AT3G50790, AT2G24420, SZF1,
AUR2, AGD6, DWF5, AT1G08870, ATH9, PLAT1, AT2G32415, AT4G36470, AT4G22233, AT5G55350, ATAF1, AT2G47790, AT2G42365, AT1G59960, AT1G62780, MIR777, AT3G51950, BG1, AT3G15280, SYP31, M10, PPa6, AT3G13277, ALG3, AT5G54148,
AT2G38240, AT5G64790, UGT71B8, SMAP2, ABCG40, AT1G49610, AT4G27657, AT5G44894, DVL21, SNRK2.1, AT1G63720, AT5G19060, TIM23-2, ATMAP65-6, AT3G27884, FLC, AT4G18900, U49.1, AT2G44430, AT3G63006, AT4G20190, EXO70H4, AT4G29440, S6K2, AT2G45412,
AT3G08640, BBX29, AT3G19630, AT1G09665, AT3G15460, KCO2, AT3G47040, PER1, CRT1a, AT2G42020, RS2Z32, AT3G09470, AT3G25573, AT5G57610, AT4G19910, AT3G62260, AT3G23910, AT5G51790, ARL2, UNE6, CYP81H1, IPT5, AT5G13760, CYP71B23, KAB1,
AT1G52615, PDF2.5, AT5G10070, MIR870, AT3G13980, WIN2, AT3G54680, AT3G54100, NAC053, CSLA03, AT5G57785, TUB8, AT3G10510, AT5G13400, CT-BMY, AT2G46915, QQT2, SWEET6, LPA3, AT5G47740, AT1G76200, AT1G80120, AT4G15470, AT1G14755, AT2G34330,
AT1G20870, MEE44, GRP7, AT1G01240, UGT78D2, AT1G23750, AT1G53100, NAD-ME1, AT3G29638, AT1G16210, AT4G30040, AT2G43880, AT2G43018, ER, AT3G61117, CYP71A20, AT2G23890, AT3G60340, NAC076, AT4G01930, AT5G14700, AT2G14288, AT1G33600, EIR1, BZR1,
PGPS2, AT3G01360, AT2G10940, TAF2, ABS2, RTFL17, CIPK9, AT2G29170, AT3G28200, TRM10, PAC1, GLX1, ADR1, MKP2, AT1G26730, AT3G63003, AT3G45450, AT1G77800, AT3G15130, TAPX, AT3G53690, AT5G43770, SNX2a, AT1G30630, AT5G20700,
AT5G13900, APX3, DRT100, AT1G12030, AT2G48000, NIT3, PME44, AT1G61910, ENODL9, AT3G14870, AT2G37650, AT4G29420, NAC042, PIA1, AT4G21865, AT4G30570, AT4G11911, FMO GS-OX3, AT2G05790, AT1G65280, AT2G24390, AT5G15180, AT3G03620, AT5G66430, AT1G77420,
PSAE-2, AT5G15845, EMB1873, AT4G16500, AT5G37667, CBSX4, AT2G40860, AT1G19160, AT1G62760, AT5G01670, HAC12, SEC, RIP3, U2B'', AT1G74510, EEL, scpl10, AT4G23915, AT2G40310, AT5G23470, AT5G46870, AT3G03320, AT1G56180, AT3G51130, AT3G61827,
CBSX6, AT1G05170, SOS5, FLA1, FBL17, AT1G71865, GLX2-5, AT2G35840, LEA18, AT5G58150, AT1G77290, AT4G23000, RIE1, RPL16A, AT2G16810, AT2G26380, PPa4, AT5G14710, LON2, RKD4, UGT85A2, AT3G44713, AHL18, UNE7, AT5G16920,
EMB1270, AT5G10710, GH9C1, AT1G11480, ZF2, PGL1, AT5G01790, AT1G24330, AT1G67700, CPK28, PEI1, AT5G07590, TET14, AT4G03170, AT4G27885, TPD1, GNC, AT3G52605, ERCC1, BAG5, AT1G06000, LHCA2, AOX2, AT2G34230, AT1G72030,
WRKY42, AT4G21570, AT3G15200, BHLH101, AT1G78895, AT4G31310, AT2G20515, AT2G48020, BON3, TPL, AT1G22830, AT2G19180, EMB1303, AT5G19110, HDA18, HTA7, MRLK, AT3G05500, AT2G39430, AT1G75335, A/N-InvD, AT3G11415, AT3G19500, VIM5, AT5G08340,
PDE318, AT2G18780, VTC2, AT5G35525, AT2G45120, DAYSLEEPER, ARP5, AT5G43020, AT2G26200, AT1G29180, AT3G13130, MEE15, AT5G47400, PSKR1, AT5G53270, NFD2, AT1G50580, AT2G18830, AT1G07660, AT4G03220, HHP2, RUP1, AT1G62333, AT2G16580, MIF3,
ENODL8, AT1G18070, PAP1, AT5G46420, AT3G51450, AT3G49796, AT1G44180, AT2G23200, AT1G18460, AT1G70950, AT1G77100, AT1G78140, AT3G12710, PLDALPHA2, AT1G73050, AT4G35589, PAP85, AT5G07860, AT4G40065, AT1G16740, CNGC16, AT1G27300, AT5G51540, NYC1, AT5G09300,
AT5G48200, AT3G45430, AT5G26850, AT1G77060, AT5G24970, REN1, AT1G13380, AT1G34280, AT1G49800, AT3G54390, AT5G37940, AT1G09870, AT1G05540, AT1G76670, PGL5, AT5G50150, AT5G35320, AT5G40400, AT3G04360, CLE20, GLYI7, ST2A, AT1G10140, AT2G45820, AT1G09520,
MIPS3, NRT1.7, AT1G53010, SESA5, PUB18, GATL2, AT1G03440, CBF2, AT3G24100, AT3G03590, AT1G17340, RECA1, AT4G04750, UBC18, AT1G55265, AT5G09976, AT2G34750, AT3G17770, BAP2, HAI1, AT5G43455, AT1G04140, AT4G34215, AT1G04850, AT1G55880,
AT1G22651, AT3G16160, RDR6, AT4G01670, AT1G11470, SAF1, HA11, AT1G64150, PCS2, ICK1, TIFY7, LTP12, AT4G07666, AT4G21926, AT5G03390, AT5G55893, AT1G09510, AT1G07470, BBX9, AT3G59850, AT4G12130, AT2G01100, AT4G16980, CRR2, ENODL2,
AT1G61780, ABCB24, IAA28, HB40, AT2G38000, AT4G29410, NRAMP3, AN3, AT1G32710, AT1G79100, AT1G62220, AT1G30540, AT2G45434, FBS1, ABCI20, MES1, ATOEP16-2, AT5G44490, SPL8, SYP23, AT1G18310, GAPC1, CYP708A3, AT1G21670, AT5G04090,
NTMC2T5.2, AT3G17280, AT5G41390, AT1G65130, GATA12, AT3G06280, AT4G29020, PDIL1-1, AT5G16040, AT1G23710, AT3G10970, AT5G38550, AT2G44300, AT3G63070, AT4G33467, AT5G54970, AT5G03837, PMDH2, AT2G33847, BIM2, AT5G49440, SPDS1, GBF1, E12A11, NF-YC2,
AT4G37710, AT3G51090, BZIP60, AT2G36885, EPC1, AT2G42388, UPB1, AT3G26450, AT1G69330, ATCHR12, AT2G30480, AT5G10730, AT4G30540, SCRL2, AKR4C10, DFR, RSZ21, AT4G17200, AT3G23955, ROT4, AT4G27595, AT5G60010, AT3G66652, AT1G14550, AT2G42920,
WIP3, AT5G16520, AT3G44400, AT3G18350, DRM2, AT3G59052, ARP8, Lhca5, ADG1, AT5G14020, MSRB5, DES-1-LIKE, AT5G42092, AT5G10010, GRF12, AT4G29570, AT3G13480, AT3G50925, SAUR26, AT3G18779, AT2G45730, AT2G04400, BEH1, AT5G07330, AT3G51400,
AT5G08075, AT2G39270, ATP3, AT5G39800, RFC3, AT1G51400, NOP56, AT5G19810, AT5G51030, sks4, emb2731, AT5G65980, CYSC1, AT3G62530, ARF11, AT5G66211, PLDEPSILON, HTA8, POR C, AT5G60963, AT4G35150, AT3G26511, AT5G08540, RAB7A, AT5G29210,
PYR4, LPP3, AT1G67792, AT2G03040, AT1G15180, AT5G63350, AT5G61450, AT3G09750, AT5G58330, AT1G26500, AT4G16190, AT4G19980, AT1G72290, PID, AT1G09500, AT5G20190, AT4G35610, PEX10, AT3G17998, TRFL4, NPC6, MYB21, AT1G15165, TTG2, SIEL,
AT3G14595, EXL2, AT5G59400, RPS17, AT2G14247, GA3OX2, SUR1, AT1G15260, AT1G19900, AT3G01630, AT4G16330, SIP4, AT4G12230, AT2G18540, AT3G12290, AT5G03890, AT3G25490, PLP9, AT5G17270, AT5G10340, MEF8S, PIPK10, MEE31, AT3G47295, AT1G76450,
AT1G26762, AT5G52070, RGL3, BGAL14, AT5G48775, FRS6, PHT4;2, UGT75B1, AT2G37700, ATHSP22.0, AT4G30880, AT3G08762, AT1G22810, AT4G25386, NAC048, SPP, CYSD1, AT5G49138, AT5G42930, CYTC-1, AT3G09330, rps15ae, AT5G64850, CYP707A3, MIR160a,
AT1G15480, AT2G44730, AT4G28330, AT1G14930, AT1G11560, CYCP2;1, AT5G45700, ABCE2, AT3G51000, AT3G27968, AT5G24610, ENODL18, FBS3, AT4G19010, WRKY24, AT5G09560, AT2G39630, MIR844, GRX480, GAUT3, MAPKKK21, AT5G03990, AT2G46000, AT1G78990, AT5G10290,
AT5G62710, AT3G49230, ARF18, AT3G03440, RBL3, ARI15, AT3G58570, AT5G43100, AT5G45690, AT1G77940, DGAT3, AT3G58020, AT5G18190, TIFY10B, AT4G22470, AT4G19410, AT1G13230, AT3G60510, AT1G05660, DAR7, AT3G47080, AT5G05210, TOP3A, AGL93, NCED5,
AT1G27290, AT5G24000, AGL14, ELP1, GolS3, AT2G47210, AT1G70600, GSTU1, AT1G57540, TMAC2, AT1G77660, AT1G21050, GTL1, AT5G66250, AT1G55220, AT1G02040, AT1G06010, AT4G11730, AIB, CCMH, CRT1b, AT4G33666, AT4G32100, DOGT1, DREB19,
AT3G52955, NodGS, PGLCT, BZIP34, AT4G00040, AT4G16400, AT1G12570, AT3G49460, ABCB14, AT4G32610, AT3G61826, MDP40, AT1G19660, EMB1687, ADT4, AT5G38960, AOX1A, RBCS2B, AT2G02410, AT2G23440, AT2G03130, AT5G49280, AT2G20635, AT1G68110, PRXCA,
AT2G30945, AT5G02580, AT3G03626, AT5G49780, AT5G54420, CSLD1, AT1G03990, SULTR1;2, YUC8, AT5G58160, LAC16, DGK2, AT5G47180, AT3G46540, QUA3, SAUL1, AT5G53895, AT1G15030, PAKRP1, AT5G13240, AT5G51380, AT1G13820, AT1G72810, AT4G14548, AT1G02660,
AT5G67455, AT3G59890, BHLH92, SDF2, PPC1, AT1G65140, AT5G41908, BBX26, EMB3141, CXE12, AT5G21020, iqd32, FD1, LHCB6, LAC8, AT2G44304, AT5G67460, MIR169n, AT5G54365, FAH1, AT5G02021, AT5G08139, UTR1, SFH12, COAD,
AT1G66510, AT5G47540, AT5G02090, AT4G38825, BZIP61, AT3G06125, AT1G76290, smB, AT1G04150, AT1G18950, AIRP2, MSRB4, PDCB4, AT2G24370, BRM, BES1, AT1G75490, ABCI18, AT1G61170, AT2G43600, IAR3, AT5G15853, AT2G36770, PUMP1, BBX27,
AT3G55080, CPA, AT5G64710, GH9B5, AT1G70000, AT1G17300, SVR7, NAS1, AT2G28710, AT1G01830, AT5G21960, ELF5A-3, UGT73B4, AT2G03770, ELF4, SEP2, RALFL21, AT2G43120, AT5G59950, FEZ, CBL9, F3H, NAP1;4, NCED3, PUB4,
ACBP2, NdhL, BRU6, PSBW, AT3G09405, FUS9, AT5G52030, bbx23, LAX1, AT2G25720, BGAL17, AT3G58060, AT3G03790, ELF9, AT4G34540, AT5G17950, AT1G17350, AT2G35680, MBD11, AT5G54300, AGL44, AT5G07740, AT1G26690, PAO1, AT2G18090,
AT1G09680, AT5G52990, AT3G03847, AT5G17560, AT4G34180, GSTL3, DIS1, AT3G08890, AT1G14010, AT3G11930, COPT2, AT5G11620, AT5G17233, AT1G63240, AT4G25690, PCK1, NAD-ME2, MEE25, AT4G05071, TSO2, AT1G20515, AT3G05980, AT4G18950, UGT85A3, AT4G26770,
OLEO1, bHLH071, NTMC2T6.2, AT2G23400, LEJ2, MDAR1, SCAMP2, AT4G30250, AT3G51370, AAE5, AT4G19820, ACT1, AT1G48990, AT1G75590, ARF16, CPK1, AT3G28700, AT3G13770, RTFL15, TDP1, AT1G77700, AT4G03165, AT1G64420, CDI, AT3G62640,
AT4G01270, AT3G54310, AT1G50440, SAC8, GIP1, MAPKKK20, TIM9, TIC, DYL1, AT3G11770, AT1G70020, CKX3, BAM1, AT5G28620, SCL33, THH1, AT5G22190, AT4G16970, AT1G02070, AT5G05480, AT5G66970, AT3G45230, AT1G72820, AT1G52325, AT3G06962,
DEL3, AT3G32030, AT2G34150, AT1G53163, PTAC3, PIN7, AT2G47670, AT2G30090, BGLU43, FAR1, AT5G66780, AT2G20805, AT3G19890, AT5G46640, ANTR2, ACR8, AT4G17560, AT1G17285, BAM5, AT2G05786, TFIIIA, AT2G22320, AT2G36280, AO1, PSBP-1,
AT5G45410, HB-2, TPLATE, AT4G02425, UGT87A2, MPK9, AT3G04000, AT3G50610, AT1G69340, AT2G03700, AT4G16430, LACS8, MAM1, AT5G18755, AT4G39550, SMO1-2, AT4G11355, AT2G35615, AT3G49725, AT5G01260, AT5G42655, AT5G13940, AT1G50110, RBL5, AT4G16060,
AT3G20690, AT4G16650, BDG1, MBD7, AT5G41774, TKI1, ATSRL1, AT1G07440, AT1G76065, AT4G00670, AT3G01750, GulLO6, AT3G51660, AT4G25433, AT5G47920, ROPGEF3, VIM1, TRZ1, AT5G40910, AT5G67640, TPR1, AT1G48960, RH39, AT3G12320, MIPS2,
LP1, UNE11, EPS1, AT5G62130, AT2G44660, AT2G43390, XRCC2, AT5G05200, AT3G61240, RAD23D, AT5G37930, MFP1, AT1G10090, AT2G19460, CCA1, AT5G28960, CSR1, OSM34, AT3G25572, IPMI2, EBS1, AT4G30780, AT3G06150, AT4G31340, AT4G03040,
CYP71A16, AT2G37910, AT5G39790, MEE4, ftsh7, AT3G08920, AT2G29660, AT1G64890, VAT1, AT1G49730, AT5G40040, MYB34, ASIL2, AT1G78410, MYC2, XTH25, AT5G53810, AT1G14970, AT4G17453, AT4G12065, AT1G18740, AT2G38544, AT4G25620, AT1G21975, AT3G49630,
ABCG25, ROC1, AT1G79470, AT2G44400, AT3G57590, AT1G12663, AT3G55646, DGD1, AT2G11405, AT1G31319, GolS1, RSH3, AT3G58450, MCA2, AT2G29020, SEP3, CERK1, AT5G60590, AT5G49760, DAR6, AT1G20920, AT1G12460, AT5G58000, ASG4, AT3G13180,
PPa5, AT3G55140, AT2G25780, AT3G25570, EDA8, AtS40-3, SSP4b, AT1G14160, CGLD27, AT2G43280, AT5G14030, SAL1, POLD3, AT3G27950, AT3G14240, AT3G50845, RAB6A, AT3G49270, GH9B1, AtSPO22, AT3G06840, AT3G47050, HDA9, AT1G54870, AT3G25870,
AT5G19740, AT2G26160, AT4G38540, AT1G08170, ESE1, GEA6, PRA1.B3, AT2G22580, AT5G44375, AT3G23570, ILL5, AT1G75295, AT1G69570, AT1G33612, JKD, AT1G19840, AT2G36053, ftsh10, bHLH11, AT5G51500, AT2G26050, LCR76, SP1L4, AT3G46875, AT4G01860,
AT5G66650, AGD7, UMAMIT20, AT3G10974, GLP4, PRORP2, AT5G61830, AT5G61710, AT1G27860, CKB1, AT1G52220, RPS5B, AT5G38400, AT1G67050, LPPepsilon1, MNS1, AT4G25580, AT5G63500, CDC20.1, UNE5, BBX28, AT1G76590, LYK5, AT1G26740, AT2G40081,
LBD4, ABCG35, NHL2, AT5G50230, bHLH38, AT4G27890, AT3G54120, SETH3, AT2G16990, AT1G36970, ftsh4, AT3G19560, AT2G18810, SLOMO, PSRP3/1, CBF1, MKK10, PHT4;6, AT3G28310, AT4G28240, AT1G66850, HB17, AT3G54940, AT5G15070, AT3G46920,
AT1G17330, AT3G62140, PTAC17, AT3G54366, AT4G22120, AT1G28070, TAF11b, AT4G04650, AT5G10020, GAUT6, AT4G33560, AT4G31115, DAW1, AT5G06970, XPL1, CNX3, AT5G07080, CYP82G1, AT3G06870, AT4G10730, TPS10, AT1G69450, RABC2A, AT1G65010, MAPKKK13,
AT2G24690, OPCL1, AT2G34240, RGP2, AT1G75210, AT1G26140, CHR4, AT5G24830, AT4G17718, AT4G29090, MAP65-2, AT4G01150, ATBRXL2, BGLU44, AT2G40270, AT4G08940, YLS5, AT2G41312, MIR157d, SPT1, DDB2, AT1G21770, AT1G48360, AT1G58220, AT5G61950,
KT2, AT2G45300, CLPB2, AT1G05835, AT1G70620, AT2G38550, AT4G30872, EMB2719, AT4G32620, AT1G80320, AT1G53290, AT1G77480, AT5G03360, AT1G28830, AT3G08910, AT3G06460, AT3G63233, GRF8, AT5G11010, AT1G67785, ORC2, LGT9, AT4G32160, MYB9, AT2G03810,
PAB1, CSLA11, AT3G60580, HDA08, AT4G14300, UBP18, AT5G38220, AT1G78172, WRKY62, AT1G27700, AT5G18140, AT4G38780, AT5G12043, FPS2, AT4G24350, AT1G54650, AT4G33800, SYP61, FUT9, AT3G28216, AT5G63520, AT3G10460, XLG3, OPR1, ARA12,
MIR858a, AT1G72210, AT4G22592, SRF4, AOR, AT3G07260, NAC032, AT4G32920, GPAT4, LEA, CYP96A2, ASG8, AT2G37780, IMPA-9, FdC2, AT2G25830, DHAR1, AT5G16140, AT1G11990, JAZ6, AT5G58787, AT4G28564, AGO10, APO3, AT5G10050,
AT1G27640, AT1G27461, AT5G01881, AT3G07425, AT2G44330, AT3G14060, FBP, TBL19, AT2G30560, SDH2-1, AT5G12240, DRNL, AT3G14067, AT1G17570, ETG1, AT1G05060, AT4G14230, KEA5, CEP2, AT3G26616, AT5G49700, AT1G27050, AT1G21528, FED A, ABCA9,
AT1G61065, AT1G29290, AT3G27870, AT5G17040, AAE13, GGPS4, AT5G57790, AT5G16200, CYP71B21, AT5G19120, AT2G43240, IAA7, AT3G14340, AT2G23348, AT5G41560, AT2G30766, AL3, AT5G66230, UBP13, AT3G26770, LARP1b, AT4G28940, AAE17, AT3G12840, AT3G18120,
AT4G03340, AT4G10550, FLR1, AT4G25980, AT1G70280, AT5G12930, AT1G65870, AT4G13960, AT2G22900, HOS3-1, AT3G61680, AT3G45420, AT5G03310, UGT75B2, AT5G05250, PERK8, AT2G24592, AT4G38700, MTACP-1, AT4G26820, AT2G41760, AT4G25920, GT72B1, ABCG4, AT4G11590,
AT1G04900, ST4C, AT1G52950, MYBC1, AT1G70640, AT3G03170, APA1, FRO3, AT2G11522, SDH2-3, AT2G31130, AT1G71695, AT1G75170, AT3G61160, AT2G42190, AT2G28490, UMAMIT6, AT5G07315, AT2G24617, AT3G29310, AtVEX1, SPL12, PLL4, AT4G22235, RPA,
PLDP2, AT3G50990, AT5G67200, AT1G63105, AT5G47210, AT2G14289, LTP4, AT1G76892, AT5G16280, CPK15, ATMAK3, CAX6, AT1G51130, AT4G30180, PP2-B11, AT5G63087, CAT1, AT1G64490, GSL04, MIR835, PREP1, VTC5, ELF4-L1, ACX3, AT4G18920,
AT3G53668, ERF-1, AT3G50337, AT4G01780, AT5G01070, AT2G47100, CAT2, XLG1, AT3G57540, AT4G21323, AT1G15830, NTF2A, PMSR1, MGP2, AT3G52220, AT3G61678, CYP90D1, AT3G09500, AT4G38640, AT1G09750, ABCA4, HSP17.4, AT1G03720, AT1G67880, AT1G79090,
AT5G52800, AT1G47920, RBL4, AT3G20820, AT1G80290, BBX16, AT3G42150, AT4G13450, MES8, AT4G16490, AT5G04120, PUB29, CYP79F1, AT1G32410, AT5G52495, AT1G28020, AT1G11700, AT5G41740, AT3G48020, GATA1, AT5G54400, CYP82F1, KINESIN-12B, AT4G16155, MIR157c,
AT3G52440, ACA6, AT5G65950, FMO GS-OX1, SLK2, cPT1, AT1G78150, AT1G80280, AT5G63620, MIR156e, NRPE5, IDH-V, AT2G46360, BETAG4, AT5G61530, AT1G52710, AT1G79770, AT4G34480, AT2G31010, ABR1, AT1G52430, AT5G13140, AT5G14550, HL, AT1G19000,
AT3G60966, AT5G37340, AT5G05110, TSC10B, AT1G22660, AT1G59860, AT5G04060, TOM5, ACD1, AT1G53080, AT5G03550, SEC22, TCP14, AT1G67365, scpl33, PID2, AT2G38660, AT2G39440, SIB1, HCF106, AT3G63210, UMAMIT3, ERD14, AT4G25250, AT1G76878,
AT1G07175, AT5G04885, AT5G20030, AT4G25660, AT4G23840, AT5G67140, AT5G54370, AT1G10590, AT1G21440, TFIIS, MPK15, AT2G27570, AT2G44370, BSK2, AT1G76140, AT1G65170, PAO2, AT3G07185, ATECP31, HVA22A, NUDX15, NS2, AT5G61910, SHD, RHA1B,
BGAL16, ALY2, AT4G29550, AT5G53050, WNK2, AT1G16290, AT3G17750, KT5, AT5G66310, AT1G33750, LCR61, MIR404, AT4G14600, CAT8, AT5G25340, YSL5, SAP10, AT3G56370, GAPCP-2, AT1G07985, AT5G47420, AT3G05670, RLP36, PLS, GATL3,
AT5G22400, AT5G09620, UBP24, AT1G59950, AT1G47980, AT4G18670, AT3G01450, AT5G55860, AT1G13640, SIAR1, AT4G14900, AT2G35430, FAO3, NAC045, AT1G78280, AT3G62245, AT1G47400, GSTF6, AT1G32910, EXPA9, AT5G60964, AT1G13350, AT5G52430, ATK1, AT4G39300,
RBOHB, AT1G28690, ANNAT7, AT4G20350, BAM7, AT5G16090, AT4G36052, AT5G64430, AT5G15510, AT3G06750, UGT85A7, SHV3, FLP1, ICME-LIKE2, AT4G39955, AT2G23110, MUR3, sks11, AT5G15948, MIR156h, CPUORF47, ATKDSA2, MLO11, SERAT1;1, AT3G15180,
AT1G30300, MIR164b, AT2G34590, SDN2, AT1G12120, UPL7, AT1G73120, IPK2a, AT1G23960, AT1G52855, AT5G40645, AT5G17650, AT2G37290, SESA1, AT1G48830, AT5G21940, AT1G28530, AT1G34580, MYB73, SMT1, AT5G57100, WAKL7, MYB12, AT3G18362, AT5G66980,
ADR1-L2, AT3G11405, P5CS1, MIR773a, TRFL3, AT4G28703, FER2, AT3G48070, AT5G16730, UXS4, RAP2.1, AT2G04090, CLE44, MSRB1, AT4G21910, AT4G17930, AT1G14390, TGA4, GA2OX4, AT5G33406, LBD18, TXND9, NAGS1, AT4G24710, PDE320,
AT4G21902, AT1G64020, AT2G36792, AT5G46417, MAML-4, TPPG, AT5G22540, AT1G15140, AT1G43630, AT3G25795, AT4G30490, AT5G50361, AT1G06590, PUM5, AT4G17720, AT5G40790, AT5G15060, AT3G61930, AT5G43040, AT4G29400, WRKY31, AT4G32290, AT1G19540, AT1G67590, PGAZAT,
AT2G43630, AT2G41150, AT3G29305, TUB2, BBX19, AT4G16660, RDUF1, ACYB-2, AT1G52618, PYL7, AT1G04830, AT4G00870, HYH, ARLA1C, HHP3, AT5G01990, AT1G79300, UGT76E1, AT5G61350, AT2G36030, EDL3, AT3G59340, VAMP711, AT5G01800, SNM1,
AT1G79720, AT5G18910, AT3G24840, AT2G01422, ATB' ALPHA, EPF2, AT1G73130, HIPP20, AT1G14642, AT4G24760, SKIP1, GAMMA-VPE, AT3G09570, FEI2, AT1G18360, RAV1, PDC3, AT1G63010, AT1G07310, AT1G27990, TT12, NdhU, PRK, RAD23A, AT3G24130,
AT5G15175, AT5G13100, MES6, NIT1, LBD2, ABCB26, GBF4, AT5G18407, AT1G17620, AT1G12810, AT3G50800, FDH, MYB114, CRK4, AT1G77530, ckl12, AT4G36790, RAD23B, AT5G23820, AT3G60540, AT2G44770, PHS1, AT3G20510, AT5G01200, PES2,
AT1G33610, AT4G39838, DIR6, AT4G17940, HVA22B, AT5G43140, AT1G77270, AT5G46105, AT5G02000, AT5G67170, CAC3, AT2G16594, BCAT4, UBP4, AT1G07710, AT1G13030, AT5G05220, MC7, AT1G61840, AT5G22580, AT5G01870, AT4G09190, RLP26, AT3G18880, AT5G43030,
AT2G46910, AT5G28730, AT4G30650, GOX3, AT1G13410, AT3G32896, AT2G36835, WRKY57, AT5G02720, AT3G14160, AT1G02700, AT2G46060, AAE3, LPA66, STP7, AT1G23070, AT4G19460, AT5G15220, ATMDAR2, AT1G19370, AT1G04480, AT3G19460, UF3GT, AT3G61690, AT3G55700,
AT4G15120, AT1G76380, AT2G18560, TRFL6, TBL38, AT2G45910, AT3G21320, ERO1, AT4G22870, RGP1, MIR405a, ECA3, HYD1, AT2G13960, PAR1, AT4G23760, AT3G21600, AT1G07210, AT2G21430, TOP1BETA, AT1G03982, NADK2, AT4G11845, BBD1, FBS4,
AT3G27970, LAX3, AT4G15070, GAE3, AT4G00005, AT5G51530, CPSF100, BAN, BNQ2, PRF5, RBR1, AT1G76600, LHCA1, AT2G34110, GRF9, AT2G35220, UGT85A1, AT5G11350, CHIL, CSLG2, AT1G17230, ILL6, AT3G59650, PRR9, AT4G14315,
AT5G53540, GFAT, AT2G34910, CYP709B2, AT1G80130, AT3G49210, AT1G78810, AT5G53220, AT4G23950, AT2G33430, CYP96A13, ECA4, FAP1, AT4G25030, IPT6, AT1G59885, AT1G25530, AT1G26800, BEH4, AT1G24600, RLP31, LDL2, TPR2, AT1G02320, LCB1,
AT3G08960, AT5G57345, RAB28, TBP1, EDA18, CIB1, AT5G11980, AT3G27400, CGA1, AT5G13770, AT1G15825, pde194, OASA1, AT3G63050, AT5G01350, UGT78D3, AT3G02270, AT3G08570, AT5G16210, AT5G45190, AFP2, AT5G47090, AT4G11213, AT1G53980, AT2G41990,
WLIM2a, AT1G61920, AT1G11510, AT2G43890, PAB4, AT4G39985, TPR15, AT3G56408, AT4G38940, AT2G24380, EMB2804, AT1G12805, AT3G01230, NUDT21, AT5G25102, SDR5, AT5G48540, AT5G23520, AT3G57890, FAD2, CEG, AT5G10190, UBP15, AT4G10220, AT2G39920,
DL1E, HSFB2A, AT2G38330, AT5G38250, AGD9, AT4G18520, AT3G08670, AT4G11876, CYP81D6, SQE3, AT2G42900, AT2G32110, PIN5, AT1G15320, ACOS5, NF-YA3, AT1G01100, RHC1A, CYP706A3, AT1G14240, AT3G55566, BGLU6, AT3G56360, TOM3, AT1G73020,
EXL5, JAZ5, AT3G20710, AT2G14800, AT3G48200, AT2G24280, CYP81D4, AT3G10185, AT1G07080, AT2G40116, AT3G62110, AGP15, AT3G13780, AT1G73660, FBA1, AT2G44830, AT4G01671, AT4G00810, GAMMA CAL1, AT1G73160, TLL1, AT3G42725, AT2G18850, AT1G49460, AT5G63380,
AT4G32860, PFT1, SCN1, AT1G64385, CYP96A15, FAS4, AT5G50840, AT4G17610, MIPS1, LGT8, AT4G38670, IMD1, AT3G48880, AT1G19970, AT3G06780, ATAF2, LAX2, AT1G74320, AT1G18735, TOZ, MSL3, ATSBT5.2, AT1G24580, AT4G01865, TET11,
AT5G65290, CYP72A10, AT3G10890, UVI4-LIKE, ABCF5, MEE65, AT3G26612, AT2G21720, AT3G11385, AT5G11480, BIP3, AT3G05510, CLPC1, BET10, EDM2, CYP94B1, RTFL1, DGR1, CBF4, AT1G55240, AT2G24580, AT2G38304, AT4G01575, AT1G05805, AT5G37170,
DREB2A, ALB3, UTR3, AT4G39280, AT4G34330, TSF, ALDH2C4, IAA19, FLA18, AT4G22758, AT5G51890, AT5G62360, AT5G51840, AT3G01202, TBP2, DJ1A, AGC1.7, AT3G03341, FRO7, AT1G71520, AT5G07571, TIFY8, AT1G75388, TUB7, AT1G28281,
AT4G35670, PNC2, AT1G48750, TT5, MIR861, PSK4, AT3G11590, SIP2, MDA1, AT4G33180, AT4G30410, AT5G38490, PIP5K3, NAC012, WRKY47, GRF3, AT1G29680, AT1G33590, EXL4, AT5G16120, AT5G16380, AT5G63640, AT1G06070, AT4G02055, SPS1,
AT1G74450, AT2G39851, AT3G46880, AT4G23050, AT2G39170, CSLG3, AT3G55640, STZ, AT1G75190, AT4G37220, AT5G53440, AT2G25260, MIR822, HSP101, AT5G65166, AT5G42610, AT2G18940, AT2G39000, COL4, AT3G07000, TROL, AT4G29700, SKP2B, AT5G48060, AT1G80230,
MGP3, ARAD1, TT7, AT4G02820, AT2G20250, IPT1, HSFA2, AT3G53670, AT3G52690, RUS5, CYP81D11, CYP79A3P, AT1G70650, AT1G77250, AT1G11880, AT3G08660, AT5G27920, AT5G39090, BEH2, AT1G31710, EMB2758, PCS1, AT4G26380, STOMAGEN, AT1G12845,
NF-YB3, AT1G22180, RAN-1, PUB43, AT1G22270, RUS6, AT1G80250, AT1G19140, GATA20, BZIP49, AT3G59510, AT5G27889, PHO2, TRS120, OPR3, AT1G64460, AT2G42975, NIC1, LCR31, HCEF1, AT3G43930, AT1G14490, AT5G03460, IDH2, AT2G18680,
AT3G50650, AT5G15260, AT1G64010, AT1G04670, AT2G45670, AT1G11550, APPR6, NEET, AT1G33290, CXIP4, SIR, AT2G38900, AT3G42148, AT3G45940, AT5G45113, AT5G44310, AT5G10950, LOL2, AT2G14160, AT5G58450, AT5G66290, AT3G17580, ATDOF4.2, AT2G17600, AT3G61750,
AT1G06620, IQD19, SWEET4, AT2G22600, AT4G28088, AT5G02640, AT2G19310, AT1G65920, AT1G61740, AT3G07250, MEO, TPPI, AT1G35290, AT5G65580, CYP81D5, AT3G06470, AT5G11820, AT1G48330, AT4G33660, AT2G38025, AT5G67410, AT3G15420, ANT1, AT5G46460, scpl38,
AT1G11850, AT4G18810, AT5G56190, RGLG3, E1 ALPHA, AT5G16060, AT5G02730, BAG7, SR34, AT5G61610, IQD31, TUA6, CLE13, AT5G14050, IDH1, AT2G41750, AT1G31410, AT3G16300, AT3G14330, PS2, ESP3, AT1G15610, ZCF37, MEE26, MIR168a,
MPK7, AT1G12990, AT3G60730, AT2G47850, AT5G16410, AOAT2, UBQ5, AT2G25640, GC6, BZIP28, AT4G37290, AT4G13820, dNK, AT4G17830, MBD12, AT1G54095, AT4G09500, AT1G20670, AT2G42730, AT4G22630, MES9, AT2G37980, AT4G36370, AT1G22440, AT1G70420,
AT3G52210, LBD15, AT2G31920, AT2G26940, AT1G70390, ALDH3I1, AT3G15357, AT2G39860, AT3G15860, AT4G29270, GT18, OFP15, AT4G38781, ATERDJ3A, AT4G36010, AT3G02010, AT5G38710, AT1G21866, BBX10, AT3G49030, CAD9, U3B, F8H, AT5G66800, AT3G60370,
AT5G48465, AT2G36780, GAUT7, AT3G07030, AT2G39670, AT2G35208, AT1G20070, AT5G24355, UVI4, AT5G48655, RRF, AT5G05965, AT3G18600, Fes1B, emb2410, AT4G31290, AT3G48515, CYS1, AT4G22730, SmD3, AT4G09120, ELF5A-1, AT5G40250, AT5G41780, AT5G51620,
WVD2, OEP6, CSY3, EIF4B1, IRT1, PEX22, RRTF1, AT3G17780, LTP2, AT3G26115, AT5G11990, AT5G60000, MHX, AT1G71110, RABA1i, AT3G60090, ORP1A, HKL3, MYB92, AT5G10745, AT3G21140, SCPL43, AT3G52470, ACR4, ALDH22A1,
ATDUF1, AT2G36920, AT5G56980, AT5G02220, PSB28, ROPGEF4, PPI1, AT5G66220, EMB3113, AT1G28820, PDE331, AT3G49990, AT3G55170, STR18, AT2G43110, AT4G30500, AT1G64140, AT4G03200, AT4G39952, AT2G46520, AT1G52565, AT3G61960, PP2-B15, AT3G54802, AT3G12470,
AT4G27610, LPR1, AT5G52980, AT4G37895, AT4G39750, PHYB, AT5G14560, AT2G18969, AT5G61920, FLA9, UBQ10, AT1G30640, RING1B, AT1G12451, AT3G10210, FCLY, AT5G67220, AT2G28130, UMAMIT24, MKK5, AT2G42970, BTS, AT1G67020, ABCC14, MIR447b,
ARFA1D, AT3G27328, AT4G19430, VEL1, AT4G18530, CRF5, AT1G61400, AT1G66045, AT2G18193, MAF3, CM2, FRD3, AT3G53380, AT1G23510, AT1G56233, AT2G35738, AT2G44920, AT5G40382, AT5G56100, AT1G22460, AT3G49820, AT1G77040, AT1G15330, AT4G26940, AT4G25800,
SIP1, AT5G19840, AT4G38950, AT1G30016, CAP1, ABCG17, AT2G24700, BEH3, AT3G04640, WRKY8, AT5G06755, AT3G27050, STE1, GSTU13, FIP2, SCE1, AT1G07885, NOXY2, LBD20, CSLG1, RGP5, APE1, AT5G20670, AT5G43830, AT4G35263,
AT2G35580, LAC1, AT5G02740, GASA2, SK5, PRN, AT3G03350, AT2G16245, AT4G01883, CAD1, AT3G05260, AT1G26771, AT3G59500, AT1G20250, ZAT, ADF7, AT1G11220, TTN5, FRO6, LPPgamma, CO, AT2G44360, SETH2, ERF1-2

Regulon: BIM2 binding targets
Family: bHLH
Product: BES1-interacting Myc-like protein 2
GEO sample: GSM1925749
